regulation of signal transduction
Homo sapiens, Harmonizome dataset GO Biological Process Annotations 2025

Any process that modulates the frequency, rate or extent of signal transduction. (Gene Ontology, GO_0009966)

Link: http://amigo.geneontology.org/amigo/term/GO:0009966
Set type: biological process
Association: gene-biological process associations from curated gene annotations
Measurement: association by literature curation

Genes (212):
ACTRT1 ACVR1 ADCYAP1 ADIPOQ AFAP1 ANKRD54 APP C6orf89 CAV3 CCNK CD177 CD24 CD36 CD3E CD46 CD47 CD55 CD63 CD80 CDC42SE2 CDK13 CDKN2AIP CHRFAM7A CLU CLXN
CREBBP CRIPTO3 CRK CSK CX3CL1 DBNDD1 DBNDD2 DCDC2 DGKQ DLL1 DOK5 DTNBP1 DTX1 DYNLT1 ERBB3 FBXL17 FFAR3 FGFR2 FOXL1 FRMPD1 FRRS1L FUT7 FUZ FYN GALNT11
GAS1 GATA3 GDNF GIT1 GIT2 GLI1 GLRX2 GNAS GNG4 GNG7 GPR158 GRK1 GRK4 GRK5 GRK6 GRK7 GSKIP GUCA1ANB-GUCA1A GUCA1B GUCA1C HHIP HIF1AN HNF1A HOMER1 HPCA
HPCAL1 HPCAL4 IFT81 IGFBP1 IGFBP2 IGFBP3 IGFBP4 IGFBP5 IGFBP6 IGFBP7 IGFBPL1 ILK INPP5D INTU IRAK1 IRAK2 ITGA3 ITGB1BP1 KAZALD1 KCNIP1 KCNIP2 KCNIP3 KCNIP4 KCTD12 KCTD16
KCTD8 KIF26A LFNG LLGL1 LLGL2 LRIT3 MAPK8IP2 MDFI MDFIC MDFIC2 MFNG MGLL MPIG6B MTCH1 MZB1 NCALD NCAM1 NCK1 NCK2 NCLN NCOA5 NCS1 NLE1 NLRP12 NOG
NRP1 NUCKS1 NUP62 OGT OTX2 PGAP1 PLCB1 PLSCR1 POFUT1 PPIA PPM1D PPM1K PPP6R1 PPP6R2 PPP6R3 PRAG1 PRKD1 PRNP PTCH1 PTPN1 PTPN2 PXDN RCVRN RFNG RGS12
RGS14 RGS16 RGS2 RGS20 RGS3 RGS4 RGS5 RIC8B RORA SAMD5 SAMSN1 SASH3 SEMA5A SENP2 SH3TC2 SHARPIN SIK2 SLC24A4 SLC8A2 SLC8A3 SNX3 SOCS2 SOCS5 SP100 SRC
SREBF2 SRMS STK11 STRN STRN4 SULF1 SYNJ2BP TCF7L1 TIMP1 TMEM108 TMEM204 TMEM237 TRIM5 TSC2 TSPAN15 TSPAN32 TSPEAR TSPYL2 TULP3 UBASH3B UBTF UGCG USP20 USP33 VEPH1
VHL VSNL1 VWA2 WDR11 YJEFN3 YWHAG ZDHHC17 ZDHHC3 ZDHHC7 ZFAND2B ZIC1 ZMYND11
